# negative regulation of anion transport

Organism: Homo sapiens
Source: Harmonizome dataset GO Biological Process Annotations 2015
Set type: biological process

Genes (28):
- ADORA1 (adenosine A1 receptor)
- AGTR2 (angiotensin II receptor type 2)
- AKT1 (AKT serine/threonine kinase 1)
- AKT2 (AKT serine/threonine kinase 2)
- ANO9 (anoctamin 9)
- C5 (complement C5)
- CNR1 (cannabinoid receptor 1)
- CYP4F2 (cytochrome P450 family 4 subfamily F member 2)
- DRD2 (dopamine receptor D2)
- GPM6B (glycoprotein M6B)
- GRM7 (glutamate metabotropic receptor 7)
- HRH3 (histamine receptor H3)
- HTR1B (5-hydroxytryptamine receptor 1B)
- HTR6 (5-hydroxytryptamine receptor 6)
- IL1RN (interleukin 1 receptor antagonist)
- IRS2 (insulin receptor substrate 2)
- LEP (leptin)
- LILRB1 (leukocyte immunoglobulin like receptor B1)
- MAOB (monoamine oxidase B)
- NOS1 (nitric oxide synthase 1)
- NPY5R (neuropeptide Y receptor Y5)
- PLA2R1 (phospholipase A2 receptor 1)
- SFRP4 (secreted frizzled related protein 4)
- SNCA (synuclein alpha)
- TCAF2 (TRPM8 channel associated factor 2)
- THBS1 (thrombospondin 1)
- TNF (tumor necrosis factor)
- TRH (thyrotropin releasing hormone)

Link: http://amigo.geneontology.org/amigo/term/GO:1903792
